Organism: Homo sapiens
Source: DisGeNET, all sources
Class: Sign or Symptom

Score 0.3 or more (84):
SCN10A IL1B NGF PTGS2 TNF TRPV1 IL6 CCL2 TRPA1 GRIN2B KNG1 AIF1 CALCA HMGB1 IL1RN PTGS1 ADM CCKBR FOS IL10 AGER BDKRB1 BDKRB2 CAMK2A GFAP
HTR2A MMP3 NOS1 MFN2 OPRM1 MAPK1 TAC1 P2RX3 MAPK3 EDN1 PNOC CRHR1 MAPK8 TACR1 SLC12A5 TRPV4 CNR1 GDNF IGF1 IL1A PRKCE P2RX2 AVP CNR2 COMT
GRIN1 MC1R NOS2 NTF3 MAPK7 PTGER1 RAF1 SYN2 AGT ALOX12 ALOX5 CACNA2D1 CSK DRD3 HOXD1 CXCL8 INSR ITGA2 MPZ TNFRSF11B PDYN PRKCG PRKCZ MAPK9 PTHLH
SPARC THBD VIP CACNA1H CARTPT PROKR1 SCN11A GAL PROK2

Score 0.1 to 0.3 (99):
BDNF, TLR4, PRKCB, GRK2, IL18, TNFRSF1A, CXCR4, CCR2, CCK, CTSS, F2R, MTOR, GJA1, IL17A, OPRL1, CCL5, ADRB1, ANXA1, CCR5, CX3CR1, HTR7, MC4R, NTRK1, PAWR, CX3CL1,
CXCL12, STAT3, TLR2, TNFRSF1B, TRPC6, PTGES3, ABAT, ADK, ADORA1, ADRA1A, ADRA2A, ADRA2C, AKR1B1, AQP4, C3, CACNA1B, CAPN2, CAT, CFL1, DLG4, DNMT1, DUSP1, DUSP6, EP300, EPHA4,
EPHX2, ESR2, GFRA1, GRIN2A, NRG1, HIF1A, IL1R1, IL2, IL6R, CXCR2, ITGA1, ITGA3, ITGA5, ITGB1, ITPR1, JAK2, JAK3, KCNC4, KCNQ3, MEN1, NGFR, NPY, NTRK2, NTSR1, OPRK1,
ENPP2, PLA2G4A, PPP2CA, PTAFR, PTGER3, PTGER4, RGS4, TGFBR1, TRPC1, KMO, BECN1, CACNA1I, BACE1, SIN3A, CRCP, NLGN2, ANO3, P2RY12, MAP1LC3A, SLC17A8, MIR15B, MIR96, MIR381, CHST14

Score below 0.1, mostly text-mined (268):
EPHB2, GNE, F2RL1, GRIA1, PRKCA, ITIH4, MT-CO2, MCF2L2, TRPM8, PRRT2, MTCO2P12, CRH, ASIC3, MAPK14, FAAH, GRM5, P2RX4, PIK3CA, PIK3CB, PIK3CD, PIK3CG, POMC, TYRP1, TBPL1, ANXA10,
LINC02210-CRHR1, AKT1, TSPO, DPYSL2, EIF4EBP1, NR3C1, HTR1A, ITGAM, KCNQ2, MGAT1, MT-CO1, P2RX7, TBCA, NPFF, NR1I2, NOL3, F2RL3, C1QL1, CD160, PANX1, B3GAT1, SLC52A1, NLRP3, ASIC1, ADCYAP1,
ADRA1D, ADRB2, AGRP, APLNR, ANK1, ANXA3, ANXA5, APRT, ARRB2, ATF3, ATP7B, BNIP3, CAMK4, CASP1, CASP3, CD44, CHRM3, CHRNA7, CLCN3, COX8A, CPOX, CREB1, CRK, CRX, CSF1R,
CSF3, CTSG, CUX1, CYBB, CYP19A1, DAB1, DAO, DLG3, DPP4, S1PR1, EDNRA, EDNRB, EGFR, MARK2, ESR1, GAD2, GCG, GFRA3, GH1, GPER1, GRIA2, GRIA4, HCLS1, HCRT, HTR2B,
ICA1, IL2RB, IL4, IL6ST, IL10RA, IRS1, ITGA2B, ITGAX, KDR, LAMP2, MFAP1, NR3C2, MMP9, MPO, NFATC2, NFE2L2, NFKB1, OPRD1, P2RX1, P2RX5, P2RY1, P2RY2, REG3A, PAX2, PENK,
ABCB1, PPARG, PRKACA, PRKG1, MAP2K1, EIF2AK2, PRSS3, RELN, PTBP1, PTEN, PTPN11, RAC1, RELA, RGS10, RNASE3, BRD2, RP9, RPGR, RPS19, RRAS, S100A9, SCN9A, CCL7, CCL8, CXCL11,
SFRP2, SGK1, SLC1A2, SLC4A3, SLC6A9, SLC6A12, SLC12A2, SPR, SYT1, TAT, TCF3, PPP1R11, TGFB1, TLR3, TPT1, TRPC5, TWIST1, UQCRFS1, VEGFA, AIMP2, MIA, GPR65, KHSRP, RIPK1, CDK5R1,
APLN, KALRN, ARTN, P2RX6, RPS6KA5, COX5A, GRAP2, AKAP5, PTGES, HDAC4, IL18BP, LRPPRC, GPHN, RAPGEF3, PRDX4, CXCL13, AHSA1, NFAT5, HPSE, NPFFR2, MMP24, RALBP1, TMED10, RAPGEF4, PSIP1,
PDAP1, NT5C2, LPIN1, JMJD6, ARC, CRTC1, TPSD1, BRD4, SRRM2, SULT4A1, RNF19A, POLDIP2, SIGLEC7, RBMS3, CD274, GPR132, KCNIP3, METTL9, MZB1, KCNK9, TRPV2, ISYNA1, CINP, PGPEP1, ANO1,
PNO1, LPAR5, ZMIZ1, GJD2, HAMP, NPFFR1, GORASP1, RTN4R, WNK1, DUSP26, SLC52A2, EHMT1, TRPM3, WNT5B, MAK16, SHANK3, CHRFAM7A, MCU, STARD13, DBA2, GPR151, SLC32A1, DYNLL2, PWAR1, RBFOX3,
NPAS4, TMED10P1, KCNK18, PWAR4, HCN1, MIR143, MIR146A, MIR155, MIR200A, MIR212, MIR32, BDNF-AS, NPS, MIR92B, ZGLP1, P2RX5-TAX1BP3, PERCC1, H3P17

Disease: Hyperalgesia
UMLS: C0020429
